# MARCKS

Organism: Homo sapiens
Source: Harmonizome dataset Pathway Commons Protein-Protein Interactions
Set type: interacting protein
Association: protein-protein associations from low-throughput or high-throughput protein-protein interaction data
Measurement: association by data aggregation

myristoylated alanine-rich protein kinase C substrate. The protein encoded by this gene is a substrate for protein kinase C. It is localized to the plasma membrane and is an actin filament crosslinking protein. Phosphorylation by protein kinase C or binding to calcium-calmodulin inhibits its association with actin and with the plasma membrane, leading to its presence in the cytoplasm. The protein is thought to be involved in cell motility, phagocytosis, membrane trafficking and mitogenesis. [provided by RefSeq, Jul 2008] (NCBI Entrez Gene Database, 4082)

Genes (1053):
A1CF, A2M, ABCF1, ABL1, ABT1, ACADVL, ACLY, ACOT9, ACP2, ACTB, ACTBL2, ACTG1, ACTN1, ACTR1A, ADAR, ADD1, ADD3, ADGRE5, ADNP, AHCY, AHNAK, AHSG, AIMP1, AIMP2, AKAP8,
AKR7A2, ALDOA, ALYREF, ANAPC10, ANXA1, ANXA11, ANXA2, ANXA3, ANXA4, ANXA5, ANXA6, ANXA7, AP1B1, AP2A1, AP2A2, AP3B1, AP3S1, APEX1, API5, APMAP, APOL2, ARCN1, ARF1, ARF3, ARF4,
ARL1, ARL8B, ARPC3, ARRB1, ASAH1, ASCC3, ASF1A, ASH2L, ASPH, ATF2, ATIC, ATP1A1, ATP1B3, ATP2A2, ATP2A3, ATP5F1A, ATP5F1B, ATP5F1C, ATP5F1D, ATP5PO, ATP6AP1, AUH, BACH1, BASP1, BCAP31,
BCAS2, BCL7C, BCLAF1, BET1, BIN1, BSG, BTD, BTN2A1, BUD23, BYSL, BZW1, C19orf53, C1orf35, C1QBP, CACYBP, CAD, CALM1, CALR, CALU, CAMSAP3, CAND1, CANX, CAP1, CAPRIN1, CAPZA1,
CAVIN1, CBR1, CCAR1, CCDC124, CCDC59, CCNE1, CCT2, CCT3, CCT4, CCT5, CCT6A, CCT7, CCT8, CD109, CD276, CD36, CD44, CD9, CDC23, CDC42, CDC42BPB, CDC5L, CDK1, CDK2, CDK4,
CELF2, CENPV, CEP55, CFL1, CHAF1A, CHCHD1, CHD3, CIRBP, CKAP4, CKAP5, CKB, CLASP1, CLIC1, CLINT1, CLN5, CLPB, CLPTM1, CLTC, CLU, CNBP, CNOT12, CNOT8, CNP, COA5, COBLL1,
COL1A1, COL5A1, COLGALT1, COPB1, COPG2, COPZ1, COX5B, CPSF1, CPSF2, CPSF6, CPSF7, CPT1A, CRTAP, CS, CSDE1, CSE1L, CSNK2B, CST4, CTNNB1, CTNND1, CTPS1, CTSB, CTSD, CTTN, CUL2,
CWF19L1, CYC1, CYCS, DARS1, DAZAP1, DBN1, DBR1, DDB1, DDB2, DDOST, DDX1, DDX17, DDX18, DDX21, DDX39B, DDX3X, DDX3Y, DDX42, DDX46, DDX47, DDX5, DDX50, DDX54, DDX55, DDX56,
DDX6, DECR1, DES, DFFB, DHRS2, DHX15, DHX16, DHX30, DHX38, DHX9, DIS3, DKC1, DLD, DNAH1, DNAJA2, DNAJC9, DNASE2, DNM2, DOCK1, DOCK5, DPP7, DPY30, DRG1, DSG1, DTYMK,
DUS3L, DYNLL2, ECE1, EEF1A1, EEF1A1P5, EEF1A2, EEF1B2, EEF1D, EEF1E1, EEF2, EFTUD2, EHHADH, EIF2S1, EIF2S2, EIF2S3, EIF3A, EIF3B, EIF3C, EIF3D, EIF3E, EIF3F, EIF3G, EIF3H, EIF3I, EIF3K,
EIF3L, EIF3M, EIF4A1, EIF4B, EIF4E, EIF4G1, EIF4H, EIF5A, EIF5A2, EIF5AL1, EIF5B, ELAVL1, EMC1, EMG1, EML4, ENO1, EPB41, EPB41L1, EPB41L2, EPRS1, ERI1, ERO1A, ERP29, ESF1, ESS2,
EWSR1, EXOSC4, EXOSC5, EXOSC6, EYS, EZR, FARP1, FASN, FASTKD2, FBL, FBN1, FEN1, FGFBP1, FH, FHOD1, FIP1L1, FIS1, FKBP10, FKBP8, FKBP9, FLNA, FLNB, FLNC, FLYWCH1, FN1,
FOLR1, FSCN1, FUBP1, FUBP3, FUS, FXR1, G3BP1, G3BP2, GAA, GANAB, GAPDH, GAR1, GATAD2A, GBA1, GBE1, GCN1, GDI2, GEMIN5, GET3, GFAP, GFM1, GIPC1, GLMP, GLS, GLUD2,
GNB2, GNL3L, GNS, GPKOW, GRB7, GRPEL1, GRWD1, GSTP1, GTF2B, GTF2E1, GTF2E2, GTF2I, GTPBP1, GTPBP10, GTSE1, GUF1, GUSB, H1-0, H1-1, H1-10, H1-2, H1-3, H1-4, H1-5, H1-6,
H3-3A, H4C6, HACD3, HADHA, HADHB, HARS1, HARS2, HBA2, HDLBP, HEXA, HEXIM1, HEXIM2, HEY1, HIKESHI, HK1, HKDC1, HLA-A, HMGB1, HMGB2, HMGB3, HMMR, HNF4A, HNRNPA0, HNRNPA1, HNRNPA2B1,
HNRNPA3, HNRNPAB, HNRNPC, HNRNPD, HNRNPDL, HNRNPF, HNRNPH1, HNRNPH2, HNRNPH3, HNRNPK, HNRNPL, HNRNPLL, HNRNPM, HNRNPR, HNRNPU, HNRNPUL2, HOXA9, HOXB9, HOXC8, HOXC9, HP1BP3, HS2ST1, HSD17B4, HSDL2, HSP90AA1,
HSP90AB1, HSP90B1, HSPA13, HSPA1B, HSPA5, HSPA8, HSPA9, HSPB1, HSPD1, HSPE1, HSPH1, HYOU1, IARS1, IER3IP1, IGF2BP1, IGF2BP2, IGF2BP3, IGF2R, IK, ILF2, ILF3, IMMT, IMP3, IMPDH2, IPO5,
IQGAP1, IQGAP2, IRS4, ITGA2, ITGA3, ITGA5, ITGAV, ITGB1, ITGB4, KARS1, KCTD12, KHDRBS1, KHSRP, KIF5A, KIF5B, KLF16, KPNA2, KPNB1, KRT18, KRT7, KRT8, L1CAM, LAD1, LAMA5, LAMC1,
LAMP1, LAMP2, LARP1, LARS1, LDHA, LDHB, LENG1, LGALS3BP, LIG3, LIMS1, LIN28B, LIN7C, LNPEP, LONP1, LRPPRC, LRRC47, LRRC59, LSG1, LSM1, LSM14A, LSM14B, LSM2, LSM3, LSM6, LSM7,
LUC7L, LUC7L2, LUC7L3, LYZ, M6PR, MAN2B1, MAP4, MAP4K4, MAP7D2, MAPK13, MARCKSL1, MARK2, MARS1, MATR3, MAZ, MCM3, MCM5, MDH2, ME2, MED30, MED8, METTL1, METTL17, MGME1, MGMT,
MICU1, MIF, MKI67, MOB1A, MOB1B, MOGS, MPG, MPHOSPH10, MRM1, MRPL11, MRPL40, MRPL48, MRPS12, MRPS18B, MRPS2, MRPS23, MRPS27, MRPS9, MSANTD4, MSH2, MSH3, MSH6, MSN, MSX1, MTDH,
MTREX, MX1, MYBBP1A, MYDGF, MYH10, MYH14, MYH9, MYL12A, MYL12B, MYL6, MYL6B, MYO1C, MYO1D, MZT2B, NAA38, NACA, NAP1L1, NAP1L4, NARS1, NARS2, NASP, NCEH1, NCOR1, NCSTN, NEFM,
NELFA, NELFB, NELFCD, NFATC2IP, NME1, NME2, NME2P1, NMT1, NOA1, NOB1, NOC4L, NOLC1, NOMO1, NONO, NOP16, NOP53, NOP56, NOP9, NPC1, NPLOC4, NPM1, NSUN2, NUCLEOLIN, NUDC, NUDT21,
NUP155, NUP210, NUP50, NXF1, OAT, P3H1, P4HA1, P4HB, P4HTM, PABPC1, PABPC4, PABPN1, PAICS, PARP1, PBXIP1, PCBP1, PCBP2, PCBP3, PCNA, PCYOX1, PDCD6, PDCD7, PDF, PDIA3, PDIA4,
PDIA6, PECR, PEG10, PEG3, PES1, PFKL, PFKM, PFKP, PFN1, PGAM1, PGAM2, PGAM4, PGD, PGK1, PHACTR4, PHB1, PHB2, PHGDH, PIGR, PIGS, PIGT, PIK3CA, PIK3R2, PIP, PIP4K2A,
PITPNB, PKM, PKN1, PKP3, PLA2G15, PLA2G4A, PLK1, PLOD1, PLOD2, PLOD3, PLP2, PLS3, PLXNB2, PODXL2, POFUT4, POLD1, POLDIP3, POLG2, POLR1C, POLR2A, POLR2B, POLR2C, POLR2E, POLR2H, POLR2I,
POLR3A, POLR3C, POLR3D, POLRMT, POP1, POP4, POP5, PPA1, PPIA, PPIB, PPIF, PPIL1, PPP1CA, PPP1CB, PPP1CC, PPP1R10, PPT1, PRC1, PRDX1, PRDX3, PRDX5, PRDX6, PRKACA, PRKCA, PRKCB,
PRKCI, PRKCZ, PRKD1, PRKDC, PRKN, PRMT1, PRP4K, PRPF19, PRPF31, PRPF4, PRPF6, PRPF8, PRRC2A, PSAP, PSMD2, PSPC1, PTBP1, PTBP3, PTMA, PTPN1, PUF60, PUS1, PUS7, QARS, RAB10,
RAB11A, RAB14, RAB1A, RAB23, RAB2A, RAB2B, RAB5A, RAB5B, RAB5C, RAB7A, RAB8A, RAB8B, RABAC1, RAC1, RAC2, RAC3, RACK1, RAE1, RAN, RARS1, RBFOX2, RBM10, RBM12, RBM14, RBM15,
RBM19, RBM26, RBM27, RBM3, RBM39, RBM42, RBMX, RCBTB1, RCC1, RECQL, RER1, RFC1, RFC2, RFC3, RFC4, RHOC, RNASEH1, RNMT, RNPC3, ROCK1, RPA1, RPA2, RPA3, RPL11, RPL17,
RPL19, RPL21, RPL22, RPL23, RPL23A, RPL24, RPL26, RPL26L1, RPL27, RPL27A, RPL28, RPL3, RPL30, RPL31, RPL35, RPL35A, RPL36A, RPL38, RPL5, RPL7A, RPL8, RPLP2, RPN1, RPP30, RPP38,
RPRD1A, RPS10, RPS11, RPS12, RPS13, RPS14, RPS15A, RPS17, RPS18, RPS19BP1, RPS2, RPS23, RPS24, RPS25, RPS26, RPS27, RPS28, RPS29, RPS3, RPS3A, RPS4X, RPS4Y1, RPS4Y2, RPS6, RPS7,
RPS8, RPS9, RPSA, RRP12, RSL1D1, RTCA, RTCB, RTN4, RTRAF, RUVBL1, RXRB, S100A10, S100A11, S100A2, S100A9, SACK1D, SAR1B, SART1, SCAF4, SCARB1, SCARB2, SDAD1, SEC16A, SEC24B, SEL1L,
SEPTIN11, SEPTIN2, SEPTIN7, SEPTIN9, SERBP1, SERPINA1, SERPINE1, SERPINH1, SETD3, SF3A1, SF3A3, SF3B1, SF3B2, SF3B3, SF3B4, SF3B5, SFN, SFPQ, SFXN1, SGPL1, SGSH, SHMT2, SIAE, SKA3, SLC1A3,
SLC25A12, SLC25A13, SLC25A3, SLC25A5, SLC25A6, SLC2A1, SLC3A2, SLIRP, SLK, SMARCA5, SMARCB1, SMARCC1, SMU1, SMURF2, SMYD3, SNAP29, SND1, SNRNP200, SNRNP35, SNRNP70, SNRPA, SNRPA1, SNRPB2, SNRPC, SNRPD1,
SNRPD2, SNRPD3, SNRPE, SNRPF, SNX2, SNX3, SORBS1, SOX15, SPATS2L, SPP1, SPTAN1, SPTBN1, SQOR, SREK1, SRI, SRP14, SRP19, SRP68, SRP72, SRP9, SRPRA, SRRT, SRSF1, SRSF11, SRSF2,
SRSF3, SRSF4, SRSF5, SRSF6, SRSF7, SRSF9, SSB, SSBP1, SSR1, SSRP1, STIP1, STMN1, STOM, STRAP, STT3A, STT3B, STX7, SUB1, SUMF1, SUMO2, SUN2, SUPT5H, SUPV3L1, SYNCRIP, SYNE1,
TACSTD2, TAF15, TAGLN2, TARDBP, TARS2, TBL2, TCP1, TERF2, TF, TFAM, TFB2M, TFCP2, TFG, TFPI, TFRC, THOC2, THRAP3, THUMPD1, TIA1, TIAL1, TIMM44, TIMM9, TJP1, TJP2, TMED10,
TMEM214, TMPO, TMX1, TMX3, TNPO1, TNPO2, TNRC6C, TOB1, TOP1, TOPBP1, TOX4, TP53, TPBG, TPI1, TPM1, TPM3, TPM4, TPP1, TRA2B, TRAF6, TREML2, TRIM25, TRIM28, TRIM29, TRIM33,
TRIP11, TRMT112, TRMT2A, TRMT6, TRMT61A, TSLIG2, TSLIG3A, TSLIG3B, TSN, TSPEAR, TSR1, TUBA1A, TUBA1C, TUBA4A, TUBB, TUBB4A, TUBB4B, TUBGCP3, TUFM, TXN, TXNDC15, TXNDC5, U2AF1, U2AF2, U2SURP,
UBA1, UBAP2L, UBC, UBQLN2, UHRF1, UPF1, UPF2, UQCRC1, UQCRC2, USP10, USP19, USP39, USP7, VAPA, VAPB, VARS2, VAT1, VDAC1, VDAC2, VDAC3, VIM, VPS37C, VPS4B, VSNL1, VTA1,
WASF2, WDR41, WDR48, XPO1, XPO5, XRCC1, XRCC5, XRCC6, XRN2, YBX1, YBX3, YIPF1, YKT6, YTHDF2, YWHAB, YWHAE, YWHAG, YWHAQ, YWHAZ, ZC2HC1A, ZC3H15, ZC3H4, ZC3HAV1, ZFP91, ZMAT5,
ZNF768, ZNF787, ZRANB2

Link: http://www.ncbi.nlm.nih.gov/gene/4082
